EGFR1 PATHWAY
Homo sapiens, PTMsigDB

Category: NetPath pathway sites

Proteins with sites that go up (269):
- SMAD2: S245 up; S250 up; S255 up; S465 up; S467 up; T220 up
- ARHGEF5: Y1097 up; Y1100 up; Y1140 up; Y1370 up; Y641 up; Y656 up
- MAPK8: Y185 up
- GSK3B: S9 up; Y216 up
- EPHA4: Y779 up
- AXL: Y702 up
- UBASH3B (ubiquitin associated and SH3 domain containing B): Y19 up
- MARVELD2: Y23 up
- JUN: S63 up; S73 up
- TKT: Y275 up
- MAPK3: T202 up; Y204 up
- PRKCD: Y313 up; Y374 up
- IRS2: Y598 up; Y653 up; Y675 up; Y742 up; Y823 up
- GRB2: Y209 up
- PIK3R1: Y452 up; Y467 up; Y508 up; Y580 up; Y607 up
- APLP2 (amyloid beta precursor like protein 2): Y750 up
- SCRIB: Y1360 up
- LIMD1: Y179 up
- DSP: Y56 up
- P0DP23: Y100 up
- PAK1: Y474 up
- BAD: S75 up
- SPRY1: Y53 up
- PTTG1IP (PTTG1 interacting protein): Y174 up
- GAB1: Y183 up; Y259 up; Y373 up; Y406 up; Y689 up
- FRK: Y46 up; Y497 up
- CSK: Y184 up
- PLD2: S134 up
- RASA1 (RAS p21 protein activator 1): Y460 up
- PTK2B: Y579 up; Y580 up
- SNX33 (sorting nexin 33): Y70 up
- MPZL1: Y263 up
- ARHGAP32: Y1557 up
- CDK1: T14 up; Y15 up; Y19 up
- IQGAP1: Y1510 up
- MTOR: S2481 up
- PTPRR: T361 up
- EGFR: S1026 up; S1039 up; S1064 up; S1070 up; S1071 up; S1081 up; S1096 up; S1104 up; S1120 up; S1166 up; S768 up; S991 up; T1041 up; T1085 up; T678 up; T693 up; Y1016 up; Y1069 up; Y1092 up; Y1110 up; Y1125 up; Y1138 up; Y1172 up; Y1197 up; Y869 up; Y998 up
- PKP3: Y176 up; Y195 up; Y84 up
- SMAD3 (SMAD family member 3): S204 up; S208 up; S213 up; T179 up
- PHLDB2: Y324 up; Y567 up; Y894 up
- PDLIM1: Y321 up
- ABL2: Y439 up
- ZDHHC5: Y630 up
- RPL30: Y74 up
- TOM1: Y386 up
- TRIM29: Y474 up
- ITGB1: Y783 up
- S100A14: Y32 up
- HSPE1: Y76 up
- SCAMP3: Y83 up
- KRT6A: Y551 up; Y62 up; Y83 up
- ALDOA: Y364 up
- GPRC5A: Y317 up; Y320 up; Y347 up; Y350 up
- PPP1R12A: S472 up
- ACTB: Y169 up; Y198 up; Y53 up; Y91 up
- DAPP1: Y139 up
- EEF1A2: Y141 up; Y29 up
- CRKL: Y207 up; Y251 up
- EEF1A1 (eukaryotic translation elongation factor 1 alpha 1): Y141 up; Y29 up
- ELMO2: Y717 up
- PLEKHA5: Y128 up; Y134 up; Y353 up
- KIAA1217: Y244 up; Y393 up; Y837 up
- PTK6: Y447 up
- DYRK1B: Y273 up
- CALD1: Y682 up
- ADAM9: Y815 up
- KIT: Y703 up
- ERBB2: Y1139 up; Y1248 up
- NOS3: S114 up
- DYNLL1: Y65 up
- WASL: Y256 up
- MAPK9 (mitogen-activated protein kinase 9): Y185 up
- SHB: Y114 up; Y246 up; Y268 up
- ITGA3: Y1051 up
- SHC1: Y349 up; Y350 up; Y428 up
- FOXO1 (forkhead box O1): S256 up; S319 up; T24 up
- CAV2: Y19 up; Y27 up
- DLG3: Y673 up
- PTPN6: Y536 up
- CBL: Y141 up; Y552 up; Y674 up; Y774 up
- STK11: S428 up
- PXN: S85 up; Y118 up; Y31 up; Y88 up
- PLCG1: Y775 up; Y783 up
- RPS2: Y133 up
- CCDC50: Y144 up; Y145 up
- RBM3: Y129 up
- PHPT1: Y125 up
- DYRK3: Y369 up
- TNS1: Y1323 up; Y1326 up
- NEDD9: Y166 up; Y214 up; Y241 up; Y261 up; Y317 up; Y345 up; Y92 up
- LDLR: Y845 up; Y847 up
- PIK3R2: Y464 up
- KLF11: S111 up; S124 up; S166 up; T73 up
- CRIM1: Y1019 up
- ACTN4: Y4 up
- PTPRE: Y696 up
- GRB7: Y107 up
- KRT7: Y40 up; Y55 up
- VCL: Y822 up
- KRT17: Y398 up
- PTK2: Y576 up; Y577 up; Y861 up
- ERBB3: Y1289 up
- JUND: S100 up
- PRKAA1: T183 up
- ZFYVE16: Y219 up
- HGS: Y286 up; Y289 up; Y308 up; Y334 up
- CAV1 (caveolin 1): Y14 up; Y25 up; Y6 up
- PFN1: Y129 up
- GJA1: S255 up
- SDC4: Y197 up
- DYRK4: Y264 up
- EPN3 (epsin 3): Y17 up; Y176 up; Y186 up
- PKP4 (plakophilin 4): Y1168 up; Y415 up; Y420 up; Y470 up; Y478 up
- CASP9: T125 up
- BCL2 (BCL2 apoptosis regulator): S70 up
- ACTN1: Y4 up
- EIF4G1: S1147 up
- SPRY2: Y55 up
- PDLIM4: Y316 up
- AHCYL1: Y28 up
- ABL1: Y226 up; Y393 up
- STAT3: S727 up; Y539 up; Y705 up
- PDZD11: Y10 up; Y7 up
- STIP1: Y354 up
- PGAM1: Y92 up
- MYL12B: S20 up
- EPS15: Y849 up
- JUP: Y660 up
- ASAP3: Y733 up
- MAPK1: Y187 up
- EIF4EBP1: S65 up; T37 up; T46 up; T70 up
- DSG2: Y1013 up; Y979 up
- PLEC: Y4611 up; Y4615 up
- PEAK1: Y1107 up; Y531 up; Y635 up; Y880 up
- GIT1: Y554 up
- PLSCR1: Y69 up; Y74 up
- DCBLD2: Y715 up; Y732 up
- MAGI1: Y376 up
- CDH3: Y713 up
- HNRNPA1: Y341 up
- S100A10: Y25 up
- FYN: Y213 up; Y420 up; Y440 up
- TNS3 (tensin 3): S332 up; S776 up; Y354 up; Y601 up; Y780 up; Y855 up
- CRK: Y136 up; Y221 up; Y251 up
- LAPTM4A: Y230 up
- LDHA: Y239 up
- CASKIN2: Y336 up
- PTEN: S380 up
- ALB: Y164 up
- INPPL1: S1003 up; Y1135 up; Y886 up; Y986 up; Y987 up
- RPS27L: Y31 up
- BRAF: S446 up
- DDX6: Y473 up
- SDC3: Y441 up
- HIPK2 (homeodomain interacting protein kinase 2): Y361 up
- AP2B1: Y276 up
- MAP4K5: Y401 up
- EPHB3: Y608 up; Y614 up
- ITSN2: Y553 up; Y968 up
- CSTB: Y97 up
- SPRY3: Y27 up
- TFG: Y392 up
- SH2B1: Y624 up
- TLN1 (talin 1): Y2530 up; Y26 up; Y70 up
- CREB1: S119 up; S133 up
- VASP: Y39 up
- HIPK3: Y359 up
- PRKAA2: T172 up
- EFNB2: Y304 up; Y311 up; Y316 up; Y330 up
- TYK2: Y1054 up; Y292 up
- ITGB4: S1494 up; Y1189 up; Y1207 up; Y1469 up; Y1510 up
- S100A11: Y30 up
- STAM2: Y192 up; Y371 up; Y374 up
- EPS8: Y485 up
- CTNND1 (catenin delta 1): Y174 up; Y193 up; Y213 up; Y228 up; Y248 up; Y257 up; Y280 up; Y321 up; Y334 up; Y904 up; Y96 up
- ARAP1 (ArfGAP with RhoGAP domain, ankyrin repeat and PH domain 1): Y737 up
- ABI1: Y213 up
- RGS16: Y168 up; Y177 up
- EPHB4: Y774 up; Y987 up
- MAP2K1: S218 up; S222 up; S298 up
- CDK2: Y15 up
- RBCK1: Y330 up
- NCOA3 (nuclear receptor coactivator 3): S836 up
- PTPRA (protein tyrosine phosphatase receptor type A): Y798 up
- APP: Y757 up
- ESYT1 (extended synaptotagmin 1): Y822 up
- VAV2: Y142 up; Y159 up; Y172 up
- PLD1: T147 up
- RPLP0: Y24 up
- BAIAP2L1: Y274 up
- LCK (LCK proto-oncogene, Src family tyrosine kinase): Y505 up
- PPP1R14B: Y29 up
- STAT5A: Y694 up
- PARD3: Y1080 up; Y1127 up; Y489 up; Y719 up
- BCAR3 (BCAR3 adaptor protein, NSP family member): Y266 up
- CD59: Y29 up; Y86 up
- MAPK14: Y182 up
- INSR: Y1189 up
- STAM: Y198 up; Y381 up; Y384 up
- CDV3: Y244 up
- RPS6KA3: Y529 up
- AKT1: S473 up; T308 up
- ENO1: Y44 up
- STX4: Y251 up
- LSR: Y372 up
- RPS6KA5 (ribosomal protein S6 kinase A5): S360 up; T581 up
- LYN: Y193 up; Y397 up; Y508 up
- CFL1: Y140 up; Y89 up
- RPS6KB1: T412 up
- PDGFRB: Y716 up
- MYH9: Y1408 up
- RIN1: Y36 up
- CTTN: Y154 up; Y421 up; Y446 up
- PLEKHA6: Y492 up
- LPP: Y300 up
- TOLLIP (toll interacting protein): Y83 up
- RAF1: S259 up; T269 up
- TRIP6 (thyroid hormone receptor interactor 6): Y123 up
- SLITRK6: Y820 up; Y833 up
- DOCK1: Y1811 up
- ERRFI1: Y394 up; Y395 up
- SRC: Y419 up; Y530 up
- SIRPA: Y496 up
- AHNAK: Y1469 up; Y5089 up; Y5836 up; Y715 up; Y836 up
- PKP2 (plakophilin 2): Y12 up; Y161 up; Y166 up; Y168 up; Y217 up; Y86 up
- RHOA: Y156 up
- PTPN11: Y580 up; Y62 up; Y63 up
- EPHA1: Y781 up
- ANXA1 (annexin A1): Y207 up; Y39 up
- STAT5B: S731 up; Y699 up; Y725 up; Y740 up; Y743 up
- CTNNAL1: Y534 up
- FLOT2: Y241 up
- ARHGAP5: Y1109 up
- TFRC: Y20 up
- AFAP1L2: Y413 up
- TNS4: Y150 up; Y284 up
- SDC1 (syndecan 1): Y309 up
- BAIAP2: Y337 up
- EPHB1: Y594 up; Y600 up
- STAT1: S727 up; Y701 up
- MINK1: Y906 up
- ATF1: S63 up
- EPHA2: Y575 up; Y588 up; Y594 up; Y772 up
- ACP1: Y132 up
- ATP1A1: Y10 up; Y260 up; Y55 up
- KHDRBS1: Y440 up
- VIM (vimentin): Y61 up
- NCK1: Y105 up
- EPN2: Y196 up
- SLC38A2: Y20 up; Y41 up
- USP31: Y428 up
- TAGLN2: Y192 up
- TOM1L2: Y192 up; Y200 up; Y404 up
- GSK3A: S21 up; Y279 up
- PEBP1: S153 up
- RPS10: Y12 up
- CBLB: Y363 up; Y665 up; Y889 up
- PLEKHN1: Y518 up
- KRT5: Y60 up; Y66 up
- PYGB: Y197 up
- COL17A1: Y396 up; Y40 up; Y64 up
- PTPN18: Y389 up
- CDK5: Y15 up
- RPS6KA2: S377 up
- PRP4K: Y849 up
- DYRK1A: Y321 up
- DOCK4: Y1831 up
- ENSA: Y86 up
